Organism: Homo sapiens
Source: TransmiR v3, ChIP-seq

Level 1: binding at a predicted promoter (293):
hsa-let-7e, hsa-mir-1-1, hsa-mir-101-1, hsa-mir-101-2, hsa-mir-10396b, hsa-mir-10398, hsa-mir-10400, hsa-mir-10522, hsa-mir-106b, hsa-mir-107, hsa-mir-10a, hsa-mir-11399, hsa-mir-1179, hsa-mir-1180, hsa-mir-1181, hsa-mir-1182, hsa-mir-1183, hsa-mir-1193, hsa-mir-1197, hsa-mir-12119, hsa-mir-12121, hsa-mir-12122, hsa-mir-12124, hsa-mir-12128, hsa-mir-12135,
hsa-mir-12136, hsa-mir-1225, hsa-mir-1226, hsa-mir-1229, hsa-mir-1231, hsa-mir-1234, hsa-mir-1244-1, hsa-mir-125a, hsa-mir-1286, hsa-mir-129-2, hsa-mir-1301, hsa-mir-1302-10, hsa-mir-1302-3, hsa-mir-130a, hsa-mir-132, hsa-mir-133a-2, hsa-mir-138-1, hsa-mir-139, hsa-mir-141, hsa-mir-1469, hsa-mir-149, hsa-mir-150, hsa-mir-153-1, hsa-mir-1537, hsa-mir-1538,
hsa-mir-15a, hsa-mir-16-1, hsa-mir-17, hsa-mir-182, hsa-mir-183, hsa-mir-1843, hsa-mir-18a, hsa-mir-1915, hsa-mir-193b, hsa-mir-199b, hsa-mir-19a, hsa-mir-19b-1, hsa-mir-200c, hsa-mir-20a, hsa-mir-212, hsa-mir-218-1, hsa-mir-219a-1, hsa-mir-221, hsa-mir-222, hsa-mir-2467, hsa-mir-25, hsa-mir-26a-1, hsa-mir-26a-2, hsa-mir-26b, hsa-mir-299,
hsa-mir-301a, hsa-mir-3085, hsa-mir-3132, hsa-mir-3134, hsa-mir-3137, hsa-mir-3139, hsa-mir-3140, hsa-mir-3145, hsa-mir-3150a, hsa-mir-3154, hsa-mir-3165, hsa-mir-3177, hsa-mir-3178, hsa-mir-3180-1, hsa-mir-3180-2, hsa-mir-3180-3, hsa-mir-3180-4, hsa-mir-3180-5, hsa-mir-3183, hsa-mir-3185, hsa-mir-3193, hsa-mir-3196, hsa-mir-3202-1, hsa-mir-323a, hsa-mir-329-1,
hsa-mir-329-2, hsa-mir-337, hsa-mir-345, hsa-mir-346, hsa-mir-34a, hsa-mir-3609, hsa-mir-3613, hsa-mir-3619, hsa-mir-3622a, hsa-mir-365a, hsa-mir-3671, hsa-mir-3677, hsa-mir-3684, hsa-mir-3714, hsa-mir-378i, hsa-mir-379, hsa-mir-380, hsa-mir-3910-1, hsa-mir-3919, hsa-mir-3928, hsa-mir-3943, hsa-mir-3973, hsa-mir-3978, hsa-mir-411, hsa-mir-4252,
hsa-mir-4287, hsa-mir-4296, hsa-mir-4308, hsa-mir-4309, hsa-mir-4310, hsa-mir-4326, hsa-mir-4422, hsa-mir-4428, hsa-mir-4439, hsa-mir-4440, hsa-mir-4441, hsa-mir-4442, hsa-mir-4464, hsa-mir-4466, hsa-mir-4480, hsa-mir-4486, hsa-mir-4488, hsa-mir-4492, hsa-mir-4505, hsa-mir-4506, hsa-mir-4513, hsa-mir-4514, hsa-mir-4515, hsa-mir-4522, hsa-mir-4523,
hsa-mir-4530, hsa-mir-454, hsa-mir-455, hsa-mir-4638, hsa-mir-4640, hsa-mir-4648, hsa-mir-4655, hsa-mir-4669, hsa-mir-4671, hsa-mir-4680, hsa-mir-4688, hsa-mir-4691, hsa-mir-4692, hsa-mir-4698, hsa-mir-4701, hsa-mir-4706, hsa-mir-4710, hsa-mir-4724, hsa-mir-4726, hsa-mir-4734, hsa-mir-4741, hsa-mir-4742, hsa-mir-4755, hsa-mir-4757, hsa-mir-4758,
hsa-mir-4761, hsa-mir-4764, hsa-mir-4766, hsa-mir-4767, hsa-mir-4775, hsa-mir-4794, hsa-mir-4795, hsa-mir-4796, hsa-mir-4800, hsa-mir-4804, hsa-mir-483, hsa-mir-486-1, hsa-mir-488, hsa-mir-493, hsa-mir-494, hsa-mir-495, hsa-mir-5002, hsa-mir-511, hsa-mir-5188, hsa-mir-5191, hsa-mir-543, hsa-mir-548al, hsa-mir-548ar, hsa-mir-548j, hsa-mir-548v,
hsa-mir-550a-2, hsa-mir-5585, hsa-mir-563, hsa-mir-564, hsa-mir-568, hsa-mir-5684, hsa-mir-5693, hsa-mir-5696, hsa-mir-5698, hsa-mir-5703, hsa-mir-5787, hsa-mir-583, hsa-mir-604, hsa-mir-608, hsa-mir-6080, hsa-mir-6083, hsa-mir-6124, hsa-mir-6125, hsa-mir-6129, hsa-mir-613, hsa-mir-615, hsa-mir-626, hsa-mir-632, hsa-mir-636, hsa-mir-639,
hsa-mir-642a, hsa-mir-6511a-2, hsa-mir-6516, hsa-mir-652, hsa-mir-6529, hsa-mir-665, hsa-mir-6716, hsa-mir-6717, hsa-mir-6721, hsa-mir-6724-2, hsa-mir-6724-4, hsa-mir-6734, hsa-mir-6746, hsa-mir-6747, hsa-mir-6749, hsa-mir-6750, hsa-mir-6751, hsa-mir-6753, hsa-mir-6754, hsa-mir-6764, hsa-mir-6765, hsa-mir-6769b, hsa-mir-6770-2, hsa-mir-6775, hsa-mir-6786,
hsa-mir-6787, hsa-mir-6794, hsa-mir-6796, hsa-mir-6808, hsa-mir-6818, hsa-mir-6823, hsa-mir-6829, hsa-mir-6842, hsa-mir-6850, hsa-mir-6859-2, hsa-mir-6860, hsa-mir-6862-1, hsa-mir-6862-2, hsa-mir-6871, hsa-mir-6879, hsa-mir-6883, hsa-mir-6889, hsa-mir-7-2, hsa-mir-7113, hsa-mir-7159, hsa-mir-7161, hsa-mir-758, hsa-mir-760, hsa-mir-7856, hsa-mir-7973-2,
hsa-mir-8057, hsa-mir-8065, hsa-mir-8089, hsa-mir-9-3, hsa-mir-922, hsa-mir-92a-1, hsa-mir-92b, hsa-mir-93, hsa-mir-935, hsa-mir-938, hsa-mir-940, hsa-mir-95, hsa-mir-96, hsa-mir-9718, hsa-mir-9898, hsa-mir-9899, hsa-mir-9986, hsa-mir-99b

Level 2: binding at a promoter supported by high-throughput data (262):
hsa-let-7a-1 hsa-let-7a-3 hsa-let-7b hsa-let-7d hsa-let-7f-1 hsa-let-7g hsa-mir-103a-1 hsa-mir-103a-2 hsa-mir-10b hsa-mir-1200 hsa-mir-1224 hsa-mir-1227 hsa-mir-124-3 hsa-mir-1248 hsa-mir-1249 hsa-mir-1255a hsa-mir-1255b-2 hsa-mir-1268b hsa-mir-1277 hsa-mir-1278 hsa-mir-1284 hsa-mir-1285-1 hsa-mir-129-1 hsa-mir-1292 hsa-mir-1296
hsa-mir-1302-11 hsa-mir-1303 hsa-mir-1304 hsa-mir-1305 hsa-mir-1307 hsa-mir-1322 hsa-mir-191 hsa-mir-1913 hsa-mir-1914 hsa-mir-196a-1 hsa-mir-198 hsa-mir-200a hsa-mir-200b hsa-mir-2110 hsa-mir-22 hsa-mir-2276 hsa-mir-28 hsa-mir-2861 hsa-mir-2909 hsa-mir-3064 hsa-mir-30b hsa-mir-30c-1 hsa-mir-30d hsa-mir-30e hsa-mir-3115
hsa-mir-3121 hsa-mir-3122 hsa-mir-3126 hsa-mir-3127 hsa-mir-3128 hsa-mir-3133 hsa-mir-3153 hsa-mir-3155a hsa-mir-3163 hsa-mir-3173 hsa-mir-3181 hsa-mir-32 hsa-mir-3200 hsa-mir-324 hsa-mir-326 hsa-mir-339 hsa-mir-33a hsa-mir-340 hsa-mir-342 hsa-mir-3651 hsa-mir-3652 hsa-mir-3656 hsa-mir-3659 hsa-mir-3666 hsa-mir-3680-2
hsa-mir-3691 hsa-mir-3692 hsa-mir-378d-2 hsa-mir-3909 hsa-mir-3910-2 hsa-mir-3912 hsa-mir-3917 hsa-mir-3939 hsa-mir-3940 hsa-mir-3960 hsa-mir-424 hsa-mir-425 hsa-mir-4258 hsa-mir-4263 hsa-mir-429 hsa-mir-4301 hsa-mir-4306 hsa-mir-4323 hsa-mir-4424 hsa-mir-4434 hsa-mir-4438 hsa-mir-4448 hsa-mir-4452 hsa-mir-4458 hsa-mir-4459
hsa-mir-4467 hsa-mir-4470 hsa-mir-4479 hsa-mir-4498 hsa-mir-449a hsa-mir-449b hsa-mir-449c hsa-mir-4504 hsa-mir-450a-1 hsa-mir-450a-2 hsa-mir-450b hsa-mir-4511 hsa-mir-4517 hsa-mir-4519 hsa-mir-4634 hsa-mir-4647 hsa-mir-4651 hsa-mir-4653 hsa-mir-4666a hsa-mir-4677 hsa-mir-4685 hsa-mir-4720 hsa-mir-4721 hsa-mir-4729 hsa-mir-4730
hsa-mir-4733 hsa-mir-4745 hsa-mir-4747 hsa-mir-4749 hsa-mir-4750 hsa-mir-4753 hsa-mir-4762 hsa-mir-4763 hsa-mir-4769 hsa-mir-4774 hsa-mir-4777 hsa-mir-4781 hsa-mir-4786 hsa-mir-4799 hsa-mir-4803 hsa-mir-491 hsa-mir-5000 hsa-mir-5001 hsa-mir-5008 hsa-mir-503 hsa-mir-5047 hsa-mir-5088 hsa-mir-5090 hsa-mir-542 hsa-mir-548ac
hsa-mir-548am hsa-mir-548aw hsa-mir-548c hsa-mir-548d-1 hsa-mir-548h-3 hsa-mir-548k hsa-mir-548n hsa-mir-550a-1 hsa-mir-551a hsa-mir-551b hsa-mir-555 hsa-mir-5579 hsa-mir-5582 hsa-mir-5584 hsa-mir-5687 hsa-mir-569 hsa-mir-5690 hsa-mir-5697 hsa-mir-5706 hsa-mir-574 hsa-mir-577 hsa-mir-579 hsa-mir-580 hsa-mir-581 hsa-mir-586
hsa-mir-588 hsa-mir-590 hsa-mir-591 hsa-mir-605 hsa-mir-6079 hsa-mir-614 hsa-mir-621 hsa-mir-634 hsa-mir-637 hsa-mir-640 hsa-mir-641 hsa-mir-647 hsa-mir-6511a-1 hsa-mir-6511b-1 hsa-mir-6511b-2 hsa-mir-6512 hsa-mir-6515 hsa-mir-661 hsa-mir-664b hsa-mir-670 hsa-mir-671 hsa-mir-6719 hsa-mir-6726 hsa-mir-6728 hsa-mir-6733
hsa-mir-6735 hsa-mir-6741 hsa-mir-6759 hsa-mir-6761 hsa-mir-6766 hsa-mir-6767 hsa-mir-6770-1 hsa-mir-6770-3 hsa-mir-6772 hsa-mir-6773 hsa-mir-6774 hsa-mir-6776 hsa-mir-6778 hsa-mir-6779 hsa-mir-6780a hsa-mir-6781 hsa-mir-6789 hsa-mir-6797 hsa-mir-6798 hsa-mir-6802 hsa-mir-6803 hsa-mir-6804 hsa-mir-6806 hsa-mir-6810 hsa-mir-6816
hsa-mir-6827 hsa-mir-6831 hsa-mir-6832 hsa-mir-6833 hsa-mir-6835 hsa-mir-6836 hsa-mir-6849 hsa-mir-6859-3 hsa-mir-6864 hsa-mir-6865 hsa-mir-6866 hsa-mir-6868 hsa-mir-6875 hsa-mir-6881 hsa-mir-6882 hsa-mir-6892 hsa-mir-6894 hsa-mir-6895 hsa-mir-7-3 hsa-mir-708 hsa-mir-7160 hsa-mir-761 hsa-mir-766 hsa-mir-7704 hsa-mir-7705
hsa-mir-7706 hsa-mir-7855 hsa-mir-7974 hsa-mir-8066 hsa-mir-8073 hsa-mir-8077 hsa-mir-939 hsa-mir-941-1 hsa-mir-941-2 hsa-mir-941-3 hsa-mir-941-4 hsa-mir-941-5

Transcription factor: ZFHX2 (zinc finger homeobox 2)
